# polycystic kidney disease 4

Organism: Xenopus tropicalis
Source: Alliance of Genome Resources disease annotations
Evidence codes: IEA electronic annotation

A autosomal recessive polycystic kidney disease that has material basis in mutation in the PKD4 gene.

Associated genes (1):
- pkhd1 (PKHD1 ciliary IPT domain containing fibrocystin/polyductin): implicated via orthology, IEA based on PKHD1 (Hsa), Pkhd1 (Mmu)

Identifier: DOID:0080212
Synonyms: infantile polycystic kidney disease, type 1; infantile polycystic kidney disease, type I; PKD4; PKHD1; polycystic kidney and hepatic disease 1; polycystic kidney and hepatic disease 1 (autosomal recessive)
Parent terms: is a autosomal recessive polycystic kidney disease
